# autoimmune polyendocrine syndrome type 1

Organism: Homo sapiens
Source: Alliance of Genome Resources disease annotations
Evidence codes: IAGP association of genotype and phenotype; IDA direct assay; IEA electronic annotation

An autoimmune polyendocrine syndrome that is inherited in an autosomal recessive fashion, which is characterized by abnormal functioning of the immune system that causes auto-reactivity against endocrine organs.

Associated genes (3):
- GH1 (growth hormone 1): implicated, IDA PMID:22506635
- GHRH (growth hormone releasing hormone): implicated, IDA PMID:22506635
- AIRE (autoimmune regulator): implicated via orthology, IEA based on Aire (Mmu) | implicated, IAGP

Identifier: DOID:0050167
Synonyms: APS1; APS I; APS type 1; autoimmune polyendocrine syndrome type I, with or without reversible metaphyseal dysplasia; autoimmune polyendocrinopathy-candidiasis-ectodermal dystrophy; autoimmune polyendocrinopathy syndrome type 1
Parent terms: is a autoimmune polyendocrine syndrome
